pheochromocytoma/paraganglioma syndrome 2
Mus musculus, Alliance of Genome Resources disease annotations

A paraganglioma characterized by the development of neuroendocrine tumors, usually in adulthood that has material_basis_in heterozygous mutation in the SDHAF2 gene.

Identifier: DOID:0061217
Synonyms: familial glomus tumors 2; Paragangliomas 2; PGL2; PPGL2
Parent terms: is a Hereditary Paraganglioma-Pheochromocytoma Syndromes
Evidence codes: IEA electronic annotation

Associated genes (1):
- Sdhaf2 (succinate dehydrogenase complex assembly factor 2): implicated via orthology, IEA based on SDHAF2 (Hsa)
